# hydrogen ion transmembrane transporter activity (GO:0015078)

Organism: Caenorhabditis elegans
Source: WormEnrichr library GO Molecular Function 2018
Set type: genes annotated to a Gene Ontology molecular function

Genes (29):
- asb-1 (ATP synthase F(0) complex subunit B1, mitochondrial)
- asb-2 (ATP synthase F(0) complex subunit B2, mitochondrial)
- asg-1 (putative ATP synthase subunit g 1, mitochondrial)
- asg-2 (putative ATP synthase subunit g 2, mitochondrial)
- atp-5 (ATP synthase subunit d, mitochondrial)
- C14B9.10 (Complex III subunit 9)
- clh-5 (Chloride channel protein)
- F45H10.2 (Cytochrome b-c1 complex subunit 8)
- F58F12.1 (ATP synthase subunit delta, mitochondrial)
- isp-1 (Cytochrome b-c1 complex subunit Rieske, mitochondrial)
- pmr-1 (Calcium-transporting ATPase)
- R07E4.3 (Cytochrome b-c1 complex subunit 8)
- sca-1 (Calcium-transporting ATPase)
- T02H6.11 (Cytochrome b-c1 complex subunit 7)
- T27E9.2 (Cytochrome b-c1 complex subunit 6)
- ucr-11 (Cytochrome b-c1 complex subunit 10)
- unc-32 (V-type proton ATPase 116 kDa subunit a 1)
- vha-1 (V-type proton ATPase 16 kDa proteolipid subunit c 1)
- vha-10 (putative V-type proton ATPase subunit G)
- vha-11 (V-type proton ATPase subunit C)
- vha-12 (V-type proton ATPase subunit B 1)
- vha-13 (V-type proton ATPase catalytic subunit A)
- vha-16 (V-type proton ATPase subunit)
- vha-2 (V-type proton ATPase 16 kDa proteolipid subunit c 3)
- vha-4 (V-type proton ATPase 21 kDa proteolipid subunit c'')
- vha-5 (V-type proton ATPase 116 kDa subunit a 2)
- vha-6 (V-type proton ATPase 116 kDa subunit a 3)
- vha-7 (V-type proton ATPase 116 kDa subunit a 4)
- Y82E9BR.3 (ATP synthase c subunit)
